Phenotype: coronal suture sclerosis
Species: Mus musculus
Database: Mouse Genome Informatics, Mammalian Phenotype annotations of single-gene genotypes
Description: an increased density in the coronal suture following obliteration
Identifier: MP:0030360
Synonyms: sclerotic coronal sutures; sclerotic frontoparietal sutures
Parent terms: is a abnormal coronal suture morphology; is a cranial suture sclerosis

Genes whose perturbation gives this phenotype (1):
- Mmp2 (matrix metallopeptidase 2): Mmp2<tm1Ito>/Mmp2<tm1Ito> PMID:17400654
